Endothelial cells, Colon
Mus musculus, singleCellBase

Subtypes: Lymphatic endothelial cells (LECs); Vascular endothelial cells
Papers: Structural Remodeling of the Human Colonic Mesenchyme in Inflammatory Bowel Disease | Distinct populations of crypt-associated fibroblasts act as signaling hubs to control colon homeostasis
Tissue: Colon

Markers, PMID 30270042 (1):
- Lyve1 (lymphatic vessel endothelial hyaluronan receptor 1)

Markers, PMID 30270042 (1):
- Pecam1 (platelet/endothelial cell adhesion molecule 1)

Markers, PMID 33306673 (1):
- Pecam1 (platelet/endothelial cell adhesion molecule 1)
